Phenotype: increased kidney epithelial cell primary cilium length
Species: Mus musculus
Database: Mouse Genome Informatics, Mammalian Phenotype annotations of single-gene genotypes
Description: increased length of the cilia on cells of the renal tubule or collecting duct
Identifier: MP:0020382
Synonyms: elongated kidney epithelial cell primary cilium length
Parent terms: is a abnormal kidney epithelial cell primary cilium morphology

Genes whose perturbation gives this phenotype (3):
- bpck: bpck/bpck PMID:19211713
- Cep55 (centrosomal protein 55): Cep55<em1.1Hyli>/Cep55<em1.1Hyli> PMID:33475699
- Pkd1 (polycystin 1, transient receptor potential channel interacting): Pkd1<tm1Shh>/Pkd1<tm1.1Pcha> PMID:23064367
